manganese:proton antiporter activity
Schizosaccharomyces pombe, Gene Ontology annotations

Enables the transfer of a solute or solutes from one side of a membrane to the other according to the reaction: Mn2+(in) + H+(out) = Mn2+(out) + H+(in).

Identifier: GO:0010486
Synonyms: manganese:hydrogen antiporter activity
Parent terms: is a manganese ion transmembrane transporter activity; is a metal cation:proton antiporter activity
Aspect: molecular function
Evidence codes: ISS sequence or structural similarity

Genes annotated directly (1):
- gdt1 (GDT1-like protein): enables, ISS PMID:36963491
